Organism: Homo sapiens
Source: Human Phenotype Ontology gene annotations

Genes with this phenotype in their diseases (2):
- FLNA (filamin A): otopalatodigital syndrome type 1 (OMIM:311300)
- FLNB (filamin B): Larsen syndrome (OMIM:150250); Larsen syndrome (ORPHA:503, frequent)

Phenotype: Accessory carpal bones
The presence of more than the normal number of carpal bones.
Identifier: HP:0004232
Synonyms: Supernumerary carpal bones
Parent terms: is a Abnormal carpal morphology; is a Duplication of hand bones
